glutamate decarboxylation to succinate (GO:0006540)
Mus musculus, miEAA, GO Annotations indirect mature

microRNAs (23):
- mmu-miR-105
- mmu-miR-129-1-3p
- mmu-miR-129-2-3p
- mmu-miR-129-5p
- mmu-miR-150-5p
- mmu-miR-1896
- mmu-miR-291a-3p
- mmu-miR-294-3p
- mmu-miR-295-3p
- mmu-miR-302a-3p
- mmu-miR-302b-3p
- mmu-miR-302d-3p
- mmu-miR-3064-5p
- mmu-miR-3085-3p
- mmu-miR-3087-3p
- mmu-miR-3110-5p
- mmu-miR-337-5p
- mmu-miR-342-3p
- mmu-miR-3470a
- mmu-miR-362-5p
- mmu-miR-377-3p
- mmu-miR-5125
- mmu-miR-5127
